Organism: Homo sapiens
Source: Enrichr library Rummagene transcription factors
Set type: gene sets mined from supplementary tables of open-access papers
Resource: https://rummagene.com/

Genes (13):
ALDH1A1, PLP2, CXCL5, SLC12A2, BBS5, HAPLN1, ADAMTS5, DKK1, ELK3, CXCL6, GRP, KCNJ2, MICALL2

Gene set: PMC3102028-mv-v17-1209.nxml--PITX2 PITX2
Study: PMC3102028
